Breast cancer
Mus musculus, miEAA, KEGG mature

microRNAs (273):
mmu-miR-680, mmu-miR-122-5p, mmu-miR-344e-3p, mmu-miR-345-3p, mmu-miR-873a-5p, mmu-miR-690, mmu-miR-297a-5p, mmu-miR-5125, mmu-miR-344f-3p, mmu-miR-98-5p, mmu-miR-466m-3p, mmu-miR-3113-5p, mmu-miR-23a-5p, mmu-miR-335-3p, mmu-miR-410-3p, mmu-miR-467f, mmu-miR-181a-5p, mmu-miR-3473c, mmu-miR-742-3p, mmu-miR-154-5p, mmu-miR-219a-5p, mmu-miR-344-3p, mmu-miR-3072-3p, mmu-miR-377-3p, mmu-miR-148a-3p,
mmu-miR-495-3p, mmu-miR-20a-5p, mmu-miR-466a-3p, mmu-miR-208b-3p, mmu-miR-3095-5p, mmu-miR-125b-5p, mmu-let-7g-5p, mmu-miR-1197-3p, mmu-miR-103-3p, mmu-miR-883b-3p, mmu-miR-34c-5p, mmu-miR-380-3p, mmu-let-7c-5p, mmu-miR-126a-5p, mmu-miR-30e-5p, mmu-miR-802-5p, mmu-let-7i-5p, mmu-miR-466d-5p, mmu-miR-21a-5p, mmu-miR-466m-5p, mmu-miR-3078-5p, mmu-miR-466d-3p, mmu-miR-195a-5p, mmu-miR-146a-3p, mmu-miR-133a-3p,
mmu-miR-882, mmu-let-7a-5p, mmu-miR-344d-3p, mmu-miR-486a-5p, mmu-miR-346-3p, mmu-miR-466c-3p, mmu-let-7f-5p, mmu-miR-214-3p, mmu-miR-539-3p, mmu-miR-144-3p, mmu-miR-19a-3p, mmu-miR-378a-3p, mmu-miR-466b-3p, mmu-miR-5116, mmu-miR-101a-3p, mmu-miR-200c-3p, mmu-miR-129-5p, mmu-miR-205-5p, mmu-miR-384-5p, mmu-miR-340-5p, mmu-miR-203-3p, mmu-miR-16-5p, mmu-miR-126a-3p, mmu-miR-376c-3p, mmu-miR-107-3p,
mmu-miR-1897-5p, mmu-miR-34a-3p, mmu-miR-298-5p, mmu-miR-362-3p, mmu-miR-758-3p, mmu-miR-186-5p, mmu-miR-1a-3p, mmu-miR-365-3p, mmu-miR-703, mmu-miR-3089-5p, mmu-miR-669m-5p, mmu-miR-200b-3p, mmu-miR-425-5p, mmu-miR-146b-5p, mmu-miR-200a-3p, mmu-miR-1199-5p, mmu-miR-449a-5p, mmu-miR-2183, mmu-miR-687, mmu-miR-128-3p, mmu-miR-30d-5p, mmu-miR-669i, mmu-miR-217-5p, mmu-miR-188-3p, mmu-miR-216a-5p,
mmu-miR-3065-5p, mmu-miR-99b-5p, mmu-miR-590-5p, mmu-miR-351-5p, mmu-miR-143-5p, mmu-miR-26b-5p, mmu-miR-26a-5p, mmu-miR-544-5p, mmu-miR-1195, mmu-miR-335-5p, mmu-miR-138-5p, mmu-miR-124-5p, mmu-miR-669c-3p, mmu-miR-7b-5p, mmu-miR-466k, mmu-miR-3965, mmu-miR-466n-3p, mmu-miR-210-3p, mmu-miR-3473a, mmu-miR-466q, mmu-let-7d-5p, mmu-miR-466i-5p, mmu-miR-152-3p, mmu-miR-30c-5p, mmu-miR-466i-3p,
mmu-miR-669m-3p, mmu-miR-29b-1-5p, mmu-miR-466p-3p, mmu-miR-466h-5p, mmu-miR-27a-3p, mmu-miR-568, mmu-miR-1896, mmu-miR-669b-5p, mmu-miR-709, mmu-miR-491-5p, mmu-miR-23a-3p, mmu-miR-362-5p, mmu-miR-19b-3p, mmu-miR-669a-3-3p, mmu-miR-1929-5p, mmu-miR-184-3p, mmu-miR-34b-5p, mmu-miR-18a-5p, mmu-miR-673-5p, mmu-miR-208a-3p, mmu-miR-412-3p, mmu-miR-486b-5p, mmu-miR-208a-5p, mmu-miR-222-3p, mmu-miR-433-3p,
mmu-miR-29c-3p, mmu-miR-3082-5p, mmu-let-7e-5p, mmu-miR-9-5p, mmu-miR-3090-5p, mmu-miR-547-3p, mmu-miR-883a-3p, mmu-miR-342-3p, mmu-miR-134-5p, mmu-miR-1898, mmu-miR-878-5p, mmu-miR-3971, mmu-miR-669e-5p, mmu-let-7b-5p, mmu-miR-883a-5p, mmu-miR-125b-1-3p, mmu-miR-463-3p, mmu-miR-1958, mmu-miR-199b-3p, mmu-miR-1927, mmu-miR-669o-3p, mmu-miR-295-3p, mmu-miR-3064-5p, mmu-miR-369-3p, mmu-miR-5101,
mmu-miR-294-3p, mmu-miR-10b-5p, mmu-miR-143-3p, mmu-miR-30b-5p, mmu-miR-223-3p, mmu-miR-654-3p, mmu-miR-804, mmu-miR-499-5p, mmu-miR-434-3p, mmu-miR-296-3p, mmu-miR-466f-5p, mmu-miR-448-3p, mmu-miR-145a-5p, mmu-miR-696, mmu-miR-5135, mmu-miR-666-3p, mmu-miR-291b-3p, mmu-miR-183-5p, mmu-miR-466e-3p, mmu-miR-221-3p, mmu-miR-3966, mmu-miR-3085-3p, mmu-miR-3088-3p, mmu-miR-7a-5p, mmu-miR-199a-3p,
mmu-miR-146a-5p, mmu-miR-193b-3p, mmu-miR-140-5p, mmu-miR-194-5p, mmu-miR-182-5p, mmu-miR-329-3p, mmu-miR-202-3p, mmu-miR-124-3p, mmu-miR-149-5p, mmu-miR-466j, mmu-miR-301b-3p, mmu-miR-451a, mmu-miR-669h-3p, mmu-miR-320-3p, mmu-miR-494-3p, mmu-miR-503-5p, mmu-miR-466l-5p, mmu-miR-717, mmu-miR-337-3p, mmu-miR-712-5p, mmu-miR-381-3p, mmu-miR-669a-3p, mmu-miR-24-3p, mmu-miR-675-3p, mmu-miR-203-5p,
mmu-miR-541-5p, mmu-miR-15a-5p, mmu-miR-1983, mmu-miR-466f-3p, mmu-miR-370-3p, mmu-miR-188-5p, mmu-miR-467g, mmu-miR-669k-3p, mmu-miR-669j, mmu-miR-323-3p, mmu-miR-344f-5p, mmu-miR-185-5p, mmu-miR-302d-3p, mmu-miR-1192, mmu-miR-29b-3p, mmu-miR-324-3p, mmu-miR-374b-5p, mmu-miR-30a-5p, mmu-miR-1961, mmu-miR-466o-3p, mmu-miR-363-5p, mmu-miR-23b-3p, mmu-miR-466l-3p, mmu-miR-142a-5p, mmu-miR-467a-5p,
mmu-miR-511-3p, mmu-miR-1b-5p, mmu-miR-17-5p, mmu-miR-3059-5p, mmu-miR-206-3p, mmu-miR-139-5p, mmu-miR-142a-3p, mmu-miR-150-5p, mmu-miR-34a-5p, mmu-miR-1943-5p, mmu-miR-1941-3p, mmu-miR-669f-3p, mmu-miR-224-5p, mmu-miR-31-5p, mmu-miR-29a-3p, mmu-miR-291a-3p, mmu-miR-692, mmu-miR-301a-3p, mmu-miR-297b-3p, mmu-miR-136-5p, mmu-miR-302a-3p, mmu-miR-155-5p, mmu-miR-342-5p
